Cell type: CD8+ T cell, Thymus
Species: Mus musculus
Database: CellMarker 2.0
Cell Ontology: CL:0000625
Papers: An Integrated Epigenomic and Transcriptomic Map of Mouse and Human αβ T Cell Development. Immunity 2020 (PMID 33242395)
Tissue: Thymus
Condition: normal

Marker genes (7):
- Runx3 (runt related transcription factor 3): experiment (PMID 33242395)
- Nkg7 (natural killer cell group 7 sequence): experiment (PMID 33242395)
- Eng (endoglin): experiment (PMID 33242395)
- Prf1 (perforin 1 (pore forming protein)): experiment (PMID 33242395)
- Ctsw (cathepsin W): experiment (PMID 33242395)
- Itgae (integrin alpha E, epithelial-associated): experiment (PMID 33242395)
- Cxcr6 (C-X-C motif chemokine receptor 6): experiment (PMID 33242395)
